microRNA: hsa-miR-518f-5p
Species: Homo sapiens
Database: DIANA-TarBase v9

Targets supported by HITS-CLIP (97):
PEG10, APLP2, GDAP2, ATM, MACIR, ADGRE5, CTR9, ARHGAP33, YTHDF1, FNDC3A, MEGF9, SLC38A1, LPL, SFPQ, ADIPOR2, TRA2B, MAPKAPK2, PTP4A2, ATP6AP2, SLCO3A1, RAD17, LRPPRC, TNKS2, AGO3, GRAMD2B,
BLVRB, LIFR, VEZF1, FGFR3, COX16, STYX, ACTG1, DNAJB12, LAMC1, TGIF1, TTK, AXL, NABP1, NLK, CTPS1, CD9, TCTN2, NIPBL, CD46, GALNT1, SMC3, GATA6, HNRNPA2B1, SDC4, ZNF512,
PBX3, EPHA2, FOSL2, CDC25A, ZBTB33, PKM, SNX27, DCLRE1B, CDC42SE1, MSMO1, TMED7, RANBP2, ETV3, PHIP, STOM, NPAS2, MACF1, EGLN1, NKRF, HNRNPF, USP14, SYNJ2BP-COX16, GOLPH3, UTRN, INPP4A,
RMND5A, SUN1, PAIP2, QSER1, TMOD3, NUDT12, PPP1R12A, ZNF266, ACTR3, NUP155, FHIP2B, DYNLL2, TMEM33, TOMM70, PSAT1, ENSG00000287856, DDHD2, GTF3C4, TMPO, SEC31A, ELK1, TMEM179B

Targets supported by HITS-CLIP, PAR-CLIP (2):
TGFBR1, ABL1

Targets supported by PAR-CLIP (56):
HELZ EIF3A ZCCHC10 H4C9 TRIM71 PSAP CAMSAP1 ELP4 DYNC1H1 THBS2 PRKDC GPR149 OGA ACVR2B CWC22 TNRC6A QSOX2 JPH3 KLF7 CMC2 ARCN1 LUC7L3 CD63 RNF170 MLN
ZNF518A UBE2Z C6orf62 KCNE5 WAPL AFF4 FRMD5 IGF2BP2 FLAD1 RBM28 AKAP11 DBN1 AKT1 FMR1 PPP6R1 PCED1A CCNE1 POLR1C SF3B1 PIM2 MAGEA11 SLC39A14 KMT2D GNAQ THOC2
DICER1 LDHB ATXN2L ARID3C GCN1 ATF3
